Organism: Homo sapiens
Source: ChEA3 tissue library, skin
Content: genes co-expressed with the factor in samples of this tissue

Co-expressed genes (300):
RP11-597A11.3, CICP24, ENPP7P9, RP1-13D10.2, CELA1, SBK3, KLF2P3, FGF21, RP11-203M5.6, CD177P1, RP11-1379J22.7, PROP1, TSPY1, TNP2, TSPY13P, IGHV1OR16-1, CTD-2358C21.2, COX6B1P2, RP11-529A4.12, CTA-369K23.1, UBQLN1P1, RP4-630C24.1, IGHD3-16, OPN1LW, ASB10,
RP11-232A1.2, SPAG11A, AC016696.1, RP11-81A1.8, RP11-88L20.1, RP5-1014O16.9, RP5-1014O16.1, RPS12P10, SLC25A20P1, RP11-131M6.3, WFDC9, FEM1AP4, CLUHP1, RP11-627K11.5, AC005626.3, RBMY2XP, AP005242.1, AC079325.6, FOXI2, RP11-386M24.5, CAPNS1P1, OR8I1P, MARK2P14, RP11-688D15.2, C7orf33,
MTCO1P52, VENTXP7, ARAFP1, CTC-369M3.1, REG3A, HBBP1, RP11-399L7.3, OR2A12, RTP1, SAGE4P, REG1A, FKBP4P8, RP11-294C11.7, MTCO1P30, TRPC6P1, IRF5P1, RP11-775E10.1, RP11-393N21.1, RP11-598O8.1, MEP1AP4, IL31, OR4A13P, RP11-8L8.1, OR5G1P, RPL6P5,
TBATA, SIGLECL1, RP11-747H12.1, MTCO2P32, LCNL1, RP5-1025A1.2, TSPY11P, RP11-632K21.6, CICP8, OR10D5P, CEACAM20, PABPC1P8, MRPS16P2, PTBP1P, OR5J1P, AC017028.1, CTC-422A18.1, GP9, AC026369.1, GPR139, ZNF847P, AP000889.1, RP11-438O11.1, RP11-548K12.5, RPS29P26,
OR1P1, OR2M5, CACNG3, CDC14C, RP11-432M8.5, WASF1P1, PGBD4P1, MMP26, OR2T7, OR5B2, ATP5F1AP4, CTRB1, DUX4L52, RP1-202I21.3, CEACAMP5, YBX1P5, AC026150.6, USP17L11, RP11-478C6.1, SIGLEC28P, TRPC7, AF146191.8, RP3-406A7.1, CH507-9B2.2, IGHVIV-44-1,
CRIPTOP5, KRT18P16, NANOS2, SLC29A4P2, NBPF21P, ATP6V1G1P2, SRMP1, NXPE2P1, MTND4P2, CDK2AP2P2, CICP17, TSPY8, TUBA5P, AC136616.3, RP11-14I2.2, OR10C1, RP11-419N10.5, RP11-146P2.1, LL22NC03-84E4.13, GRPEL2P3, RP11-361M10.3, OR8D4, RP11-670N15.2, LL22NC03-23C6.15, PHB1P20,
OR13A1, RP3-369A17.2, DUX4L16, PRR23D1, IGKV2-23, OR8K2P, NDUFA3P6, TKTL2, RP11-12A20.8, MOXD2P, OR2L9P, FAM90A24, SALL1P1, RP11-147B8.4, IMMP1LP3, Z95704.3, TLR9, ABHD17AP8, PRR23D2, HTR6, CH507-254M2.6, SIX6, GPR152, SPANXN1, HTR3C,
MC3R, AC018865.5, IGHV3-76, OR5T2, USP17L10, RP11-321E2.6, CLUHP5, CCDC87, RNASEH1P1, RP11-504E21.1, CACNG2, RP11-310K10.1, IGKV1D-37, CTB-60E11.11, RP11-432M8.21, VN1R32P, CTD-2267D19.7, ISM2, RP11-665E10.1, CTC-260E6.7, ANHX, RBMY1A1, NPAP1P7, ITIH1, AC006335.6,
RP11-1236K1.8, KRT125P, LINGO4, GLDCP1, CTD-2557P19.4, TTTY25P, OR2AE1, RP11-812E19.12, PPP1R10P1, RP11-432M8.4, IL25, OR56A4, CIB3, OR6Y1, NXPH3, RP1-298M8.1, C20orf173, GABRB2, CDY2B, RP11-1315F8.2, RP11-960H2.1, OPALIN, TRBV15, ARF1P1, IGKV2D-14,
CT476828.21, CT476828.5, REG3G, TUBB7P, RP11-92C4.4, TSPY12P, NBEAP1, RP11-45H22.1, RP11-91K8.4, RP11-472G23.3, AC018712.2, RP11-40B20.1, DMP1, RP11-368M16.6, SHC2, RP11-293F5.8, HNRNPA3P5, CA5AP1, OR52Y1P, OR7E93P, REG4, HEATR9, RHO, MUC2, HNRNPA1P9,
CDY7P, OR7E96P, KCNK10, RP11-567B20.2, OR5AN2P, ANKRD60, CKS1BP5, GOLGA8Q, RP11-274J2.1, RP11-1100L3.4, AC243790.1, OR3B1P, MRPS31P1, OR5AP2, ZNRF2P2, PRSS29P, RP11-134E15.1, AC117947.1, RETNLB, ARHGAP23P1, ATG3P1, RP11-449D8.3, AMHR2, OPN4, RP11-97I14.1,
RP3-465N24.5, MAGEB6, OR13Z1P, FLRT1, OR2V1, RP11-632K20.6, AC109344.1, RP11-441G8.1, FAM27E4, EVX1, RP11-368J21.4, ALOX15P2, BEND3P2, CBLN2, BPIFA4P, CNBD1, AC079780.3, NDUFA3P3, AC114755.3, PGA4, TEX14BP, RP11-420K14.2, RP11-429O2.1, ZSWIM5P2, USP17L18

Transcription factor: MESP1 (mesoderm posterior bHLH transcription factor 1)
